Gene list: Human parainfluenza virus 1 strain Washington/1964 phosphoprotein (gene: P)
Species: Homo sapiens
Database: Enrichr library Virus-Host PPI P-HIPSTer 2020
Set type: human proteins that interact, or are predicted to interact, with a virus or viral protein
Resource: http://phipster.org/

Genes (102):
- CSNK2A1 (casein kinase 2 alpha 1)
- CCNA1 (cyclin A1)
- ANGPT4 (angiopoietin 4)
- SPTBN1 (spectrin beta, non-erythrocytic 1)
- CBL (Cbl proto-oncogene)
- STX2 (syntaxin 2)
- YWHAB (tyrosine 3-monooxygenase/tryptophan 5-monooxygenase activation protein beta)
- EGFR (epidermal growth factor receptor)
- ERICH2 (glutamate rich 2)
- PKM (pyruvate kinase M1/2)
- VARS1 (valyl-tRNA synthetase 1)
- UBTD1 (ubiquitin domain containing 1)
- TRIM33 (tripartite motif containing 33)
- PAICS (phosphoribosylaminoimidazole carboxylase and phosphoribosylaminoimidazolesuccinocarboxamide synthase)
- H2AC12 (H2A clustered histone 12)
- FGB (fibrinogen beta chain)
- NBR1 (NBR1 autophagy cargo receptor)
- YWHAZ (tyrosine 3-monooxygenase/tryptophan 5-monooxygenase activation protein zeta)
- SUMO2 (small ubiquitin like modifier 2)
- H2AC18 (H2A clustered histone 18)
- SIRT1 (sirtuin 1)
- H2AC1 (H2A clustered histone 1)
- PLS3 (plastin 3)
- NDUFA9 (NADH:ubiquinone oxidoreductase subunit A9)
- H2AC14 (H2A clustered histone 14)
- FTH1 (ferritin heavy chain 1)
- PEX5 (peroxisomal biogenesis factor 5)
- GRIN1 (glutamate ionotropic receptor NMDA type subunit 1)
- VCAM1 (vascular cell adhesion molecule 1)
- H2AX (H2A.X variant histone)
- FN1 (fibronectin 1)
- ING5 (inhibitor of growth family member 5)
- FGL1 (fibrinogen like 1)
- APP (amyloid beta precursor protein)
- ABL1 (ABL proto-oncogene 1, non-receptor tyrosine kinase)
- HSPA4 (heat shock protein family A (Hsp70) member 4)
- YWHAE (tyrosine 3-monooxygenase/tryptophan 5-monooxygenase activation protein epsilon)
- UBD (ubiquitin like modifier D)
- SUMO1 (small ubiquitin like modifier 1)
- RAD23B (RAD23 nucleotide excision repair protein B)
- SFN (stratifin)
- ATM (ATM serine/threonine kinase)
- NRL (neural retina leucine zipper)
- MT-CO1 (mitochondrially encoded cytochrome c oxidase I)
- H2AC4 (H2A clustered histone 4)
- GRB2 (growth factor receptor bound protein 2)
- YWHAQ (tyrosine 3-monooxygenase/tryptophan 5-monooxygenase activation protein theta)
- H2AC20 (H2A clustered histone 20)
- MAFB (MAF bZIP transcription factor B)
- SHANK3 (SH3 and multiple ankyrin repeat domains 3)
- ING3 (inhibitor of growth family member 3)
- SAMSN1 (SAM domain, SH3 domain and nuclear localization signals 1)
- STAT1 (signal transducer and activator of transcription 1)
- APLP1 (amyloid beta precursor like protein 1)
- CD8A (CD8 subunit alpha)
- HSPA5 (heat shock protein family A (Hsp70) member 5)
- PIK3R3 (phosphoinositide-3-kinase regulatory subunit 3)
- ANGPTL2 (angiopoietin like 2)
- H2AC7 (H2A clustered histone 7)
- STIP1 (stress induced phosphoprotein 1)
- ING4 (inhibitor of growth family member 4)
- UBL4B (ubiquitin like 4B)
- CAPN1 (calpain 1)
- ITGA4 (integrin subunit alpha 4)
- MSN (moesin)
- GRK2 (G protein-coupled receptor kinase 2)
- SRC (SRC proto-oncogene, non-receptor tyrosine kinase)
- UBTD2 (ubiquitin domain containing 2)
- RAD23A (RAD23 nucleotide excision repair protein A)
- H2AJ (H2A.J histone)
- H2AC25 (H2A clustered histone 25)
- GSK3B (glycogen synthase kinase 3 beta)
- EZR (ezrin)
- ARFIP2 (ARF interacting protein 2)
- NUB1 (negative regulator of ubiquitin like proteins 1)
- ESR1 (estrogen receptor 1)
- CDK2 (cyclin dependent kinase 2)
- STAT3 (signal transducer and activator of transcription 3)
- HGS (hepatocyte growth factor-regulated tyrosine kinase substrate)
- H2AC11 (H2A clustered histone 11)
- HSPA8 (heat shock protein family A (Hsp70) member 8)
- BAG3 (BAG cochaperone 3)
- YWHAH (tyrosine 3-monooxygenase/tryptophan 5-monooxygenase activation protein eta)
- CUL1 (cullin 1)
- GRAPL (GRB2 related adaptor protein like)
- H2AC6 (H2A clustered histone 6)
- UBC (ubiquitin C)
- ZFP69 (ZFP69 zinc finger protein)
- H2AZ1 (H2A.Z variant histone 1)
- YWHAG (tyrosine 3-monooxygenase/tryptophan 5-monooxygenase activation protein gamma)
- H4C1 (H4 clustered histone 1)
- ISG15 (ISG15 ubiquitin like modifier)
- H2AZ2 (H2A.Z variant histone 2)
- SH3YL1 (SH3 and SYLF domain containing 1)
- BRCA1 (BRCA1 DNA repair associated)
- CTNNB1 (catenin beta 1)
- EP300 (EP300 lysine acetyltransferase)
- CALM1 (calmodulin 1)
- ITGB3 (integrin subunit beta 3)
- PXN (paxillin)
- PARP1 (poly(ADP-ribose) polymerase 1)
- DYNC1H1 (dynein cytoplasmic 1 heavy chain 1)
